Ralstonia pickettii 12J: curated Gene Ontology annotations
Source: UniProt-GOA
Evidence codes: ISS sequence or structural similarity

L-tryptophan catabolic process (biological process, GO:0006569)
- kynB (Kynurenine formamidase): involved in, ISS

glycerol metabolic process (biological process, GO:0006071)
- glpK (Glycerol kinase): involved in, ISS

L-tryptophan 2,3-dioxygenase activity (molecular function, GO:0004833)
- kynA (Tryptophan 2,3-dioxygenase): enables, ISS

arylformamidase activity (molecular function, GO:0004061)
- kynB: enables, ISS

glycerol kinase activity (molecular function, GO:0004370)
- glpK: enables, ISS

heme binding (molecular function, GO:0020037)
- kynA: enables, ISS

protein homodimerization activity (molecular function, GO:0042803)
- hemF (Oxygen-dependent coproporphyrinogen-III oxidase): enables, ISS

transaldolase activity (molecular function, GO:0004801)
- tal (Transaldolase): enables, ISS
